NAD+-protein-aspartate ADP-ribosyltransferase activity
Canis lupus familiaris, Gene Ontology annotations

Catalysis of the reaction: L-aspartyl-[protein] + NAD+ = 4-O-(ADP-D-ribosyl)-L-aspartyl-[protein] + nicotinamide.

Identifier: GO:0140806
Parent terms: is a NAD+-protein mono-ADP-ribosyltransferase activity
Aspect: molecular function
Evidence codes: IBA biological aspect of ancestor; IEA electronic annotation

Genes annotated directly (4):
- PARP6 (poly(ADP-ribose) polymerase family member 6): enables, IEA
- PARP1 (poly(ADP-ribose) polymerase 1): enables, IBA; IEA
- PARP16 (poly(ADP-ribose) polymerase family member 16): enables, IEA
- PARP3 (poly(ADP-ribose) polymerase family member 3): enables, IEA
